Relations of Homo sapiens MEFV in curated interaction databases, through Pathway Commons

MEFV interacts with ATG16L1 (BioGRID) [PMID 26347139]; BECN1 (BioGRID) [PMID 26347139]; CASP1 (IntAct/DIP) [PMID 16785446]; COG5 (BioGRID/HPRD) [PMID 10782044]; GABARAP (BioGRID) [PMID 26347139]; GABARAPL1 (BioGRID) [PMID 26347139]; GABARAPL2 (BioGRID) [PMID 26347139]; H1-2 (IntAct/BioGRID) [PMID 30021884]; LGALS3 (BioGRID) [PMID 27693506]; LGALS8 (BioGRID) [PMID 27693506]; MAP1LC3A (BioGRID) [PMID 26347139]; MAP1LC3C (BioGRID) [PMID 26347139]; NLRP3 (BioGRID) [PMID 26347139]; PRKD2 (BioGRID) [PMID 30652415]; PSTPIP1 (IntAct/BioGRID/HPRD) [PMID 14595024, 17964261, 26025129]; PYCARD (IntAct/BioGRID/HPRD) [PMID 11498534, 12054656, 17964261, 25006247]; SIVA1 (BioGRID) [PMID 18330885]; SPICE1 (IntAct/BioGRID) [PMID 24981860]; UBE2O (BioGRID) [PMID 36273042]; ULK1 (BioGRID) [PMID 26347139]; YWHAQ (IntAct) [PMID 15934090].
MEFV is in a complex with CASP1 (IntAct) [PMID 14681455, 16037825, 27911804, 29148036, 29196474, 29718184]; PYCARD (IntAct) [PMID 14681455, 16037825, 27911804, 29148036, 29196474, 29718184].